Gene set: TRIM44
Species: Homo sapiens
Database: Harmonizome dataset Pathway Commons Protein-Protein Interactions
Description: tripartite motif containing 44. This gene encodes a member of the tripartite motif (TRIM) family. The TRIM motif includes three zinc-binding domains, namely a RING, a B-box type 1 and a B-box type 2, and a coiled-coil region. [provided by RefSeq, Jul 2008] (NCBI Entrez Gene Database, 54765)
Link: http://www.ncbi.nlm.nih.gov/gene/54765
Set type: interacting protein
Association: protein-protein associations from low-throughput or high-throughput protein-protein interaction data
Measurement: association by data aggregation

Genes (100):
MYC WDR5 CLIP4 EBAG9 SPRR4 ASXL1 CTTN TMA7 PPP2R3B KANSL2 SRP19 KLF3 SERTAD1 VRK1 VCY IFRD2 FGF12 TAF1 GARIN6 SART3 HINFP PIN4 CNOT8 POLB CUL2
GCC1 DNAJC8 CCNB3 SRSF5 RAD51AP1 DYNC1I1 PCLO PSMD4 GLIPR2 DEXI RPL29 C8orf33 RPL22 HMGN3 DRAP1 EHHADH TERF1 CSNK2A2 UBD NOP16 CYREN RPS28 CCDC28A NOPCHAP1 RPL39L
ANAPC15 SRSF9 ZNF239 TBC1D22B MSL3 SLAIN2 DENND6B EIF1AY PDAP1 UBC ELOF1 UBE2S CCNG1 NEDD4 DUX3 SUPT16H TRIM17 MAPKAPK3 TMEM252 C1orf35 INTS3 HMGB2 DDX55 TTLL7 APP
RABEPK AURKA NR4A1 EPB41L4A FOS PPARG RPL23A AMMECR1L NOL7 SPACA9 MAX CALU SPC24 NCBP3 RPL30 OTUD6B IPPK NOC2L MAP2 SPANXN4 KDM4D HRAS PRR15 MAPKAPK5 HYCC2
